Organism: Gallus gallus
Source: Gene Ontology annotations
Aspect: biological process
Evidence codes: IEA electronic annotation

Genes annotated directly (2):
- CACNA1C (calcium voltage-gated channel subunit alpha1 C): involved in, IEA
- CACNB2 (calcium voltage-gated channel auxiliary subunit beta 2): involved in, IEA

GO term: membrane depolarization during AV node cell action potential
The process in which AV node cardiac muscle cell membrane potential changes in the depolarizing direction from the negative resting potential towards the positive membrane potential that will be the peak of the action potential.
Identifier: GO:0086045
Synonyms: membrane depolarization during atrioventricular node cardiac muscle cell action potential; membrane depolarization during AV node cardiac muscle cell action potential
Parent terms: is a membrane depolarization during cardiac muscle cell action potential; part of AV node cell action potential
